NEURODEVELOPMENTAL DISORDER WITH SEIZURES, HYPOTONIA, AND BRAIN IMAGING ABNORMALITIES
Rattus norvegicus, Rat Genome Database disease ontology annotations

An autosomal recessive neurodevelopmental disorder characterized by global developmental delay, severe to profound intellectual impairment, early-onset refractory seizures, hypotonia, failure to thrive, and progressive microcephaly. Brain imaging shows cerebral atrophy, thin corpus callosum, and myelination defects.

Identifier: DOID:9005055
Synonyms: GRM7-related condition; NEDSHBA
Parent terms: is a epilepsy; is a Neurodevelopmental Disorders; is a Muscle Hypotonia; is a Nervous System Malformations
Evidence codes: ISO sequence orthology

Genes annotated directly (1):
- Grm7 (glutamate metabotropic receptor 7): ISO from OMIM; ISO from ClinVar PMID:25741868
